l-loop transposition of the great arteries
Mus musculus, Mouse Genome Informatics, Mammalian Phenotype annotations of single-gene genotypes

a type of transposition of the great arteries (TGA) in which the aorta is positioned to the left and front of the pulmonary artery; it is characterized by atrioventricular and ventriculoarterial discordance and usually associated with ventricular inversion due to leftward looping of the primitive heart tube

Identifier: MP:0031515
Synonyms: CCTGA; congenitally corrected TGA; congenitally corrected transposition of the great arteries; double discordance; L-looped transposition of the great arteries; L-TGA
Parent terms: is a transposition of great arteries

Genes whose perturbation gives this phenotype (3):
- b2b2025Clo: b2b2025Clo/b2b2025Clo
- Ccdc39 (coiled-coil domain containing 39): Ccdc39<b2b2025.1Clo>/Ccdc39<b2b2025.1Clo>
- Drc1 (dynein regulatory complex subunit 1): Drc1<b2b1654Clo>/Drc1<b2b1654Clo>
